Organism: Homo sapiens
Source: Enrichr library PFOCR Pathways 2023
Set type: genes read from a pathway figure of a published paper
Resource: https://pfocr.wikipathways.org/

Genes (14):
- ACSS2 (acyl-CoA synthetase short chain family member 2)
- BCAT1 (branched chain amino acid transaminase 1)
- EGFR (epidermal growth factor receptor)
- GLS (glutaminase)
- GLUD1 (glutamate dehydrogenase 1)
- HK2 (hexokinase 2)
- KRAS (KRas proto-oncogene, GTPase)
- LDHA (lactate dehydrogenase A)
- LDHB (lactate dehydrogenase B)
- MTOR (mechanistic target of rapamycin kinase)
- MYC (MYC proto-oncogene, bHLH transcription factor)
- PFKP (phosphofructokinase, platelet)
- PTEN (phosphatase and tensin homolog)
- TP53 (tumor protein p53)

Set: PMC6770393 F2
Study: PMC6770393
